LHX4 (Homo sapiens): relations recorded in MSigDB transcription factor motif sets

LHX4 has its expression controlled by FOXO4; GATA4; GTF3A; HNF1A; LEF1; MAZ; MEF2A; MTF1; RXRB; SMAD4; TCF4; TEAD1.